TG(20:4(5Z,8Z,11Z,14Z)/20:1(11Z)/18:4(6Z,9Z,12Z,15Z))
Homo sapiens, Harmonizome dataset HMDB Metabolites of Enzymes

Link: http://www.hmdb.ca/metabolites/HMDB54138
Set type: metabolite
Association: protein-metabolite associations by manual literature curation
Measurement: association by literature curation

Genes (34):
APOA1, APOA4, APOA5, APOB, APOC3, APOE, CD36, CEL, CES1, CETP, CPT1A, CPT1B, CPT2, DGAT1, DGAT2, LIPA, LIPC, LIPE, LIPF, LIPG, LPL, MGLL, MOGAT1, MOGAT2, MOGAT3,
MTTP, P4HB, PLB1, PNLIP, PNLIPRP1, PNLIPRP2, PNPLA3, PNPLA4, SLC27A1
